# photosensitive trichothiodystrophy 2

Organism: Saccharomyces cerevisiae S288C
Source: Alliance of Genome Resources disease annotations
Evidence codes: IEA electronic annotation

A photosensitive trichothiodystrophy that has material basis in homozygous or compound heterozygous mutation in the ERCC3 gene on chromosome 2q14.3.

Associated genes (1):
- SSL2 (TFIIH/NER complex ATPase/helicase subunit SSL2): implicated via orthology, IEA based on ERCC3 (Hsa)

Identifier: DOID:0111869
Synonyms: TTD2
Parent terms: is a autosomal recessive disease; is a photosensitive trichothiodystrophy
